HP_ELEVATED_URINE_SUBERIC_ACID_LEVEL
Homo sapiens, MSigDB 2026.2.Hs, Human Phenotype Ontology

Elevated urine suberic acid level. The concentration of suberic acid in the urine, normalized for urine concentration, is above the upper limit of normal. [PMID:6466694]

Exact source: HP:0033213

Members (5):
CA5A, ETFA, ETFB, ETFDH, MLYCD
